Organism: Saccharomyces cerevisiae S288C
Source: Gene Ontology annotations
Aspect: biological process
Evidence codes: IDA direct assay; IGI genetic interaction; IMP mutant phenotype

Genes annotated directly (5):
- SKP2 (putative SCF ubiquitin ligase complex subunit SKP2): involved in, IMP PMID:20936605
- SCH9 (serine/threonine protein kinase SCH9): involved in, IMP PMID:31582588
- MET32 (Met32p): involved in, IDA PMID:9199298; IGI with MET31 PMID:9199298; IMP PMID:9199298
- MET31 (Met31p): involved in, IDA PMID:9199298; IGI with MET32 PMID:9199298; IMP PMID:9199298
- MET28 (Met28p): involved in, IMP PMID:8665859

Further genes annotated to more specific terms (8):
- ARG80 (Arg80p)
- ARG82 (inositol polyphosphate multikinase)
- FPR1 (peptidylprolyl isomerase FPR1)
- LEU3 (leucine-responsive transcriptional regulator LEU3)
- LYS14 (Lys14p)
- MCM1 (transcription factor MCM1)
- PHO2 (Pho2p)
- PLS1 (Pls1p)

GO term: regulation of amino acid biosynthetic process
Any process that modulates the frequency, rate or extent of cellular amino acid biosynthetic process.
Identifier: GO:2000282
Synonyms: regulation of cellular amino acid anabolism; regulation of cellular amino acid biosynthesis; regulation of cellular amino acid biosynthetic process; regulation of cellular amino acid formation; regulation of cellular amino acid synthesis
Parent terms: is a regulation of amino acid metabolic process; is a regulation of biosynthetic process
Regulates: regulates amino acid biosynthetic process
Child terms with annotated genes: regulation of histidine biosynthetic process (1); regulation of arginine biosynthetic process (3); regulation of homoserine biosynthetic process (1); regulation of lysine biosynthetic process via aminoadipic acid (2); negative regulation of amino acid biosynthetic process (1); positive regulation of amino acid biosynthetic process (3); regulation of L-leucine biosynthetic process (1)
